Organism: Saccharomyces cerevisiae S288C
Source: Saccharomyces Genome Database phenotype annotations

Genes whose perturbation gives this phenotype (1):
- SLT2 (mitogen-activated serine/threonine-protein kinase SLT2): null, classical genetics, increase in the linoleic acid hydroperoxide (LoaOOH)-induced G1 delay that is observed in wt cells PMID:12912987

Phenotype: cell cycle progression in G1 phase: delayed (linoleic acid hydroperoxide)
Parent terms: is a cell cycle progression in G1 phase: delayed
